Organism: Homo sapiens
Source: Enrichr library PhenGenI Association 2021
Set type: genes mapped to variants associated with a trait
Resource: https://www.ncbi.nlm.nih.gov/gap/phegeni

Genes (10):
- HCG4P4 (HLA complex group 4 pseudogene 4)
- HLA-A (major histocompatibility complex, class I, A)
- HLA-B (major histocompatibility complex, class I, B)
- HLA-C (major histocompatibility complex, class I, C)
- HLA-X (major histocompatibility complex, class I, X (pseudogene))
- LOC101929072
- MICA (MHC class I polypeptide-related sequence A)
- MIR6891 (microRNA 6891)
- SH2B3 (SH2B adaptor protein 3)
- TRIM31 (tripartite motif containing 31)

Set: Beta 2-Microglobulin
